# cell redox homeostasis

Organism: Nakaseomyces glabratus CBS 138
Source: Gene Ontology annotations
Aspect: biological process
Evidence codes: IEA electronic annotation

Any process that maintains the redox environment of a cell or compartment within a cell.

Genes annotated directly (2):
- GPX2 (glutathione peroxidase GPX2): acts upstream of or within, IEA
- SOD1 (superoxide dismutase SOD1): acts upstream of or within, IEA

Identifier: GO:0045454
Parent terms: is a cellular homeostasis
